nicotinate phosphoribosyltransferase activity
Arabidopsis thaliana, Gene Ontology annotations

Catalysis of the reaction: nicotinate + 5-phospho-alpha-D-ribose 1-diphosphate + ATP + H2O = nicotinate beta-D-ribonucleotide + ADP + phosphate + diphosphate.

Identifier: GO:0004516
Parent terms: is a ligase activity, forming carbon-nitrogen bonds
Aspect: molecular function
Evidence codes: IBA biological aspect of ancestor; IEA electronic annotation; ISS sequence or structural similarity

Genes annotated directly (2):
- NAPRT2 (nicotinate phosphoribosyltransferase 2): enables, IEA; ISS; IBA
- NAPRT1 (nicotinate phosphoribosyltransferase 1): enables, IEA; ISS; IBA
